Organism: Mus musculus
Source: TargetScan Mouse
Method: predicted from conserved seed matches in 3' UTRs; 8mer sites are usually the strongest, then 7mer-m8 and 7mer-A1

Predicted targets whose best site is 7mer-1a (89):
Mon2, Cyria, Pcsk1, Mapk9, Rbmx, Grid1, U2surp, Mark3, Cntnap2, Phf21b, Igf1, Hpd, Mterf2, Larp1, Gnpnat1, Slc25a36, Dip2b, Gdf6, Prmt7, Nme2, Ube2b, Strn3, Ywhaq, Mgat2, Mars2,
Dcbld2, Itgb3bp, Ehd3, Btaf1, St13, Arfip1, Dnajc1, Lyn, Dpp10, Nck1, Atrn, Nacc2, Dnajc18, Mideas, Cldn22, Ank, Gfra1, Cfap36, Usp15, Ntrk3, Kif2a, Rad51d, Mpzl1, Pcbp2, Cntnap5a,
Srebf1, Ttc4, Zfp592, Cops7b, Kif24, Ndufb2, Ube2d2a, Mok, Zbtb20, Hoxb2, Esco1, Faf2, Thap12, Cttnbp2nl, Fstl4, Srek1, Tpp2, Mgat4a, Rap2b, Pcgf5, Slitrk3, Nme1-nme2, Rlf, Tmem158, Cux1,
Epha6, Iqck, Maf, Arhgap21, Septin7, Adamtsl1, Mier1, Tbc1d15, Cmklr1, Iars2, Rere, Dync1i2, Cep68, Syt11

Predicted targets whose best site is 7mer-m8 (51):
4930523C07Rik, Amfr, Atg14, Ccn1, Ccser1, Cdh6, Cdyl2, Daam2, Dnaaf2, Eif4g2, Epb41l2, Esr1, Fndc3b, Foxo1, Frrs1, Grik2, Hivep2, Hook3, Ikzf2, Kmt5b, Larp4, Lrp1b, Mecom, Megf10, Metap2,
Morc2a, Msantd3, Naa15, Nol7, Nrg1, Nrn1, Nup188, Orc4, Osbpl10, Ppig, Ptpn12, Pura, Reck, Rhof, Rnpc3, Rock2, Sebox, Smap1, Stau1, Taf15, Tax1bp1, Tmcc1, Tox3, Ttc14, Usp12,
Wasf3

Predicted targets whose best site is 8mer (60):
- Aak1 (AP2 associated kinase 1)
- Adam12 (ADAM metallopeptidase domain 12)
- Ago3 (argonaute RISC catalytic subunit 3)
- Agr3 (anterior gradient 3)
- Ank2 (ankyrin 2, brain)
- Ankrd49 (ankyrin repeat domain 49)
- Atrx (ATRX, chromatin remodeler)
- B3galt2 (UDP-Gal:betaGlcNAc beta 1,3-galactosyltransferase, polypeptide 2)
- Bach1 (BTB and CNC homology 1, basic leucine zipper transcription factor 1)
- Bcl9l (B cell CLL/lymphoma 9-like)
- Chd1l (chromodomain helicase DNA binding protein 1-like)
- Donson (downstream neighbor of SON)
- Ect2 (epithelial cell transforming 2)
- Eif3j1 (eukaryotic translation initiation factor 3, subunit J1)
- Ermn (ermin, ERM-like protein)
- Firrm (FIGNL1 interacting regulator of recombination and mitosis)
- Flvcr1 (feline leukemia virus subgroup C cellular receptor 1)
- Gtf2a1 (general transcription factor II A, 1)
- Igf2bp3 (insulin-like growth factor 2 mRNA binding protein 3)
- Iqub (IQ motif and ubiquitin domain containing)
- Itsn1 (intersectin 1 (SH3 domain protein 1A))
- Kctd21 (potassium channel tetramerisation domain containing 21)
- Khdrbs3 (KH domain containing, RNA binding, signal transduction associated 3)
- Lgalsl (galectin like)
- Lgalsl2 (galectin like 2)
- Lmo3 (LIM domain only 3)
- Lmo4 (LIM domain only 4)
- Lrrc4c (leucine rich repeat containing 4C)
- Mast2 (microtubule associated serine/threonine kinase 2)
- Mterf4 (mitochondrial transcription termination factor 4)
- Nkapd1 (NKAP domain containing 1)
- Pde4d (phosphodiesterase 4D, cAMP specific)
- Pold4 (polymerase (DNA-directed), delta 4)
- Pole3 (polymerase (DNA directed), epsilon 3 (p17 subunit))
- Ppil1 (peptidylprolyl isomerase (cyclophilin)-like 1)
- Ppp1r14bl (protein phosphatase 1, regulatory inhibitor subunit 14B like)
- Ppp2r3a (protein phosphatase 2, regulatory subunit B'', alpha)
- Prickle2 (prickle planar cell polarity protein 2)
- Prlr (prolactin receptor)
- Prss12 (serine protease 12 neurotrypsin (motopsin))
- Rfx7 (regulatory factor X, 7)
- Rgs4 (regulator of G-protein signaling 4)
- Rlim (ring finger protein, LIM domain interacting)
- Sec14l1 (SEC14-like lipid binding 1)
- Sh3d19 (SH3 domain protein D19)
- Six1 (sine oculis-related homeobox 1)
- Slc38a9 (solute carrier family 38, member 9)
- Slc8a1 (solute carrier family 8 (sodium/calcium exchanger), member 1)
- Smg1 (SMG1 nonsense mediated mRNA decay associated PI3K related kinase)
- Sycn (syncollin)
- Tafa2 (TAFA chemokine like family member 2)
- Tanc2 (tetratricopeptide repeat, ankyrin repeat and coiled-coil containing 2)
- Tfap2b (transcription factor AP-2 beta)
- Tial1 (Tia1 cytotoxic granule-associated RNA binding protein-like 1)
- Tmem67 (transmembrane protein 67)
- Tsc22d2 (TSC22 domain family, member 2)
- Wbp4 (WW domain binding protein 4)
- Wwc2 (WW, C2 and coiled-coil domain containing 2)
- Zfp24 (zinc finger protein 24)
- Zfp354b (zinc finger protein 354B)

microRNA family: miR-496a-3p.2
